Organism: Homo sapiens
Source: Blood transcription modules (Li and others, 2014)

Genes (12):
CCL2, COL1A2, CXCL8, DCN, IL6, LIF, MGP, MMP1, MMP2, MMP9, PLAU, THBD

Module: targets of FOSL1/2 (M0)
